Jurona virus phosphoprotein
Homo sapiens, Enrichr library Virus-Host PPI P-HIPSTer 2020

Set type: human proteins that interact, or are predicted to interact, with a virus or viral protein
Resource: http://phipster.org/

Genes (34):
- ARHGEF4 (Rho guanine nucleotide exchange factor 4)
- ATM (ATM serine/threonine kinase)
- BAG3 (BAG cochaperone 3)
- CDK2 (cyclin dependent kinase 2)
- CLTC (clathrin heavy chain)
- CSNK2A1 (casein kinase 2 alpha 1)
- CTNNB1 (catenin beta 1)
- EGFR (epidermal growth factor receptor)
- ELAVL1 (ELAV like RNA binding protein 1)
- EP300 (EP300 lysine acetyltransferase)
- ESR1 (estrogen receptor 1)
- EZR (ezrin)
- FN1 (fibronectin 1)
- GRB2 (growth factor receptor bound protein 2)
- GSK3B (glycogen synthase kinase 3 beta)
- LILRB2 (leukocyte immunoglobulin like receptor B2)
- MSN (moesin)
- SFN (stratifin)
- SRC (SRC proto-oncogene, non-receptor tyrosine kinase)
- STAT1 (signal transducer and activator of transcription 1)
- STAT3 (signal transducer and activator of transcription 3)
- SUMO2 (small ubiquitin like modifier 2)
- TBP (TATA-box binding protein)
- TERF1 (telomeric repeat binding factor 1)
- TERF2 (telomeric repeat binding factor 2)
- UBC (ubiquitin C)
- UBD (ubiquitin like modifier D)
- VCP (valosin containing protein)
- YWHAB (tyrosine 3-monooxygenase/tryptophan 5-monooxygenase activation protein beta)
- YWHAE (tyrosine 3-monooxygenase/tryptophan 5-monooxygenase activation protein epsilon)
- YWHAG (tyrosine 3-monooxygenase/tryptophan 5-monooxygenase activation protein gamma)
- YWHAH (tyrosine 3-monooxygenase/tryptophan 5-monooxygenase activation protein eta)
- YWHAQ (tyrosine 3-monooxygenase/tryptophan 5-monooxygenase activation protein theta)
- YWHAZ (tyrosine 3-monooxygenase/tryptophan 5-monooxygenase activation protein zeta)
